Set: PMC4640532-pone.0142570.s003.xlsx-down DEGs In S5 Vs R5-Unnamed 3
Species: Homo sapiens
Database: Enrichr library Rummagene signatures
Study: PMC4640532
Set type: gene sets mined from supplementary tables of open-access papers
Resource: https://rummagene.com/

Labelled down (21):
MCM4, CDC20, PLK1, DBF4, PTTG3P, CYCS, CCNB3, BUB1, PCNA, BLNK, MCM5, MCM3, PTTG2, BTK, CDK1, PTTG1, ORC4, CCNE2, E2F1, BLK, CCNB2
